# CCUUUCU

Organism: Mus musculus
Source: miEAA, miRBase Seed family mature

microRNAs (1):
mmu-miR-12196-5p
